Organism: Caenorhabditis elegans
Source: Alliance of Genome Resources curated wild-type expression

Genes expressed here (2):
- lin-42 (PAS domain-containing protein;Period protein homolog lin-42): (Nematoda Life Stage, in situ reporter) PMID:10550049
- lon-3 (Cuticle collagen lon-3): (Nematoda Life Stage, in situ reporter) PMID:12019225

Structure: H1L.app
post-embryonic cell of pedigree H1L.app
Identifier: WBbt:0007148
Parent terms: is a post-embryonic cell
